Organism: Mus musculus
Source: miEAA, miRPathDB GO Biological process mature

microRNAs (6):
mmu-miR-135b-5p, mmu-miR-654-5p, mmu-miR-151-5p, mmu-miR-135a-5p, mmu-miR-1a-3p, mmu-miR-2861

microRNA set: apoptotic process
